lipase activity
Nakaseomyces glabratus CBS 138, Gene Ontology annotations

Catalysis of the hydrolysis of a lipid.

Identifier: GO:0016298
Parent terms: is a hydrolase activity, acting on ester bonds
Child terms with annotated genes: phospholipase activity (6)
Aspect: molecular function
Evidence codes: IEA electronic annotation

Genes annotated directly (1):
- CAGL0L08514g: enables, IEA

Further genes annotated to more specific terms (6):
- CAGL0E02321g
- CAGL0E06556g
- CAGL0H03575g
- CAGL0H05885g
- PLB1 (lysophospholipase family protein)
- PLB2 (lysophospholipase)
